microRNA set: C14orf159
Species: Homo sapiens
Database: miEAA, NPInter mature

microRNAs (35):
hsa-miR-1178-3p, hsa-miR-1205, hsa-miR-1265, hsa-miR-1321, hsa-miR-147a, hsa-miR-15a-3p, hsa-miR-1915-3p, hsa-miR-203a-3p, hsa-miR-2110, hsa-miR-216a-3p, hsa-miR-219a-1-3p, hsa-miR-30c-1-3p, hsa-miR-30c-2-3p, hsa-miR-3130-3p, hsa-miR-326, hsa-miR-328-3p, hsa-miR-330-3p, hsa-miR-342-3p, hsa-miR-371a-3p, hsa-miR-378i, hsa-miR-4270, hsa-miR-433-3p, hsa-miR-491-3p, hsa-miR-514b-3p, hsa-miR-515-3p,
hsa-miR-516b-3p, hsa-miR-519e-3p, hsa-miR-541-3p, hsa-miR-589-3p, hsa-miR-593-3p, hsa-miR-637, hsa-miR-646, hsa-miR-654-3p, hsa-miR-767-3p, hsa-miR-920
